Organism: Homo sapiens
Source: DisGeNET, all sources
Class: Finding

Score 0.1 to 0.3 (31):
ATP1A2, KIF1A, CACNA1A, CHRNA1, CHRNB1, CHRND, CHRNE, COL13A1, FBP1, HNF4A, KCNJ11, LRP4, MUSK, PTS, RAPSN, SCN4A, SPR, ABCC8, HNF1A, THRA, UCP2, CDK13, ZNHIT3, SLC25A13, MMACHC,
SLC13A3, SLC19A3, NAGS, AK9, DOK7, AGRN

Disease: Drowsiness
UMLS: C0013144
